# ZNF99

Organism: Homo sapiens
Source: miEAA, miRTarBase mature

microRNAs (95):
- hsa-miR-548ax
- hsa-miR-561-3p
- hsa-miR-6858-5p
- hsa-miR-5193
- hsa-miR-548am-3p
- hsa-miR-519e-5p
- hsa-miR-3674
- hsa-miR-548ah-3p
- hsa-miR-548j-3p
- hsa-miR-219a-2-3p
- hsa-miR-6515-3p
- hsa-miR-3613-3p
- hsa-miR-4753-3p
- hsa-miR-4693-3p
- hsa-miR-219b-3p
- hsa-miR-4768-3p
- hsa-miR-4689
- hsa-miR-485-5p
- hsa-miR-200b-5p
- hsa-miR-16-1-3p
- hsa-miR-607
- hsa-miR-5680
- hsa-miR-8055
- hsa-miR-515-5p
- hsa-miR-183-3p
- hsa-miR-548n
- hsa-miR-6746-5p
- hsa-miR-548aq-3p
- hsa-miR-5571-5p
- hsa-miR-5004-5p
- hsa-miR-570-3p
- hsa-miR-548as-3p
- hsa-miR-548x-3p
- hsa-miR-200a-5p
- hsa-miR-6833-3p
- hsa-miR-4751
- hsa-miR-19b-2-5p
- hsa-miR-3915
- hsa-miR-7160-5p
- hsa-miR-770-5p
- hsa-miR-5695
- hsa-miR-2052
- hsa-miR-4748
- hsa-miR-7856-5p
- hsa-miR-877-3p
- hsa-miR-19b-1-5p
- hsa-miR-6884-5p
- hsa-miR-1306-5p
- hsa-miR-5582-3p
- hsa-miR-548ae-3p
- hsa-miR-548ao-5p
- hsa-miR-3675-3p
- hsa-miR-1827
- hsa-miR-580-3p
- hsa-miR-1304-5p
- hsa-miR-548t-5p
- hsa-miR-6837-3p
- hsa-miR-940
- hsa-miR-4478
- hsa-miR-6754-3p
- hsa-miR-4768-5p
- hsa-miR-8060
- hsa-miR-19a-5p
- hsa-miR-6893-5p
- hsa-miR-4776-3p
- hsa-miR-3064-3p
- hsa-miR-374a-5p
- hsa-miR-519d-5p
- hsa-miR-548aj-3p
- hsa-miR-6881-3p
- hsa-miR-548az-5p
- hsa-miR-135b-3p
- hsa-miR-374b-5p
- hsa-miR-22-5p
- hsa-miR-4715-3p
- hsa-miR-548c-3p
- hsa-miR-3929
- hsa-miR-4649-3p
- hsa-miR-222-5p
- hsa-miR-1236-3p
- hsa-miR-296-3p
- hsa-miR-4722-5p
- hsa-miR-543
- hsa-miR-6840-3p
- hsa-miR-6808-5p
- hsa-miR-8066
- hsa-miR-6809-3p
- hsa-miR-665
- hsa-miR-412-3p
- hsa-miR-545-5p
- hsa-miR-5585-5p
- hsa-miR-4712-5p
- hsa-miR-192-3p
- hsa-miR-6771-5p
- hsa-miR-4464
